# mesodermal cell fate commitment

Organism: Mus musculus
Source: Gene Ontology annotations
Aspect: biological process
Evidence codes: IDA direct assay; IGI genetic interaction

The cell differentiation process that results in commitment of a cell to become part of the mesoderm.

Genes annotated directly (3):
- Smad1 (SMAD family member 1): acts upstream of or within, IGI with Nanog (results in commitment to mesodermal cell) PMID:16801560
- Pou5f1 (POU domain, class 5, transcription factor 1): acts upstream of or within, IDA (results in commitment to mesodermal cell) PMID:10742100
- Nanog (Nanog homeobox): acts upstream of or within, IGI with Smad1 (results in commitment to mesodermal cell) PMID:16801560

Further genes annotated to more specific terms (8):
- Wnt3a (WNT family member 3A)
- Pax2 (paired box 2)
- Bmp4 (bone morphogenetic protein 4)
- Six2 (sine oculis-related homeobox 2)
- Nodal (nodal growth differentiation factor)
- Hoxa11 (homeobox A11)
- Foxc2 (forkhead box C2)
- Eya1 (EYA transcriptional coactivator and phosphatase 1)

Identifier: GO:0001710
Synonyms: mesoderm cell fate commitment
Parent terms: is a cell fate commitment involved in formation of primary germ layer; part of mesodermal cell differentiation
Child terms with annotated genes: mesodermal cell fate determination (1); mesodermal cell fate specification (5); axial mesodermal cell fate commitment (1); paraxial mesodermal cell fate commitment (2)
